Organism: Homo sapiens
Source: Enrichr library Rummagene transcription factors
Set type: gene sets mined from supplementary tables of open-access papers
Resource: https://rummagene.com/

Genes (1762):
AAMDC, AARSD1, ABCA1, ABCA7, ABCC10, ABCF3, ABI2, ABL1, ABRAXAS1, ACAD11, ACADSB, ACBD3, ACLY, ACO2, ACOX3, ACTB, ACTL6A, ACVR1B, ACY3, ADA, ADAM15, ADAM17, ADAM22, ADAP1, ADARB1,
ADARB2, ADD2, ADNP2, ADO, ADORA1, ADORA2A, ADRB2, ADSL, AGA, AGBL5, AGO2, AGPAT2, AHCYL1, AHCYL2, AHDC1, AIDA, AK4, AK4P3, AK7, AK9, AKAP13, AKAP5, AKAP8L, AKNA, AKR1B1,
ALDH16A1, ALDH3B1, ALDH5A1, ALDH9A1, ALOXE3, AMACR, AMD1, AMPD3, AMZ2, ANGEL2, ANKLE2, ANKMY2, ANKRD13B, ANKRD13D, ANKRD16, ANKRD33B, ANKRD45, ANKRD65, ANP32E, ANXA2, ANXA2P2, ANXA6, AP1G1, AP3S1, AP4M1,
AP5S1, APBB1IP, APBB3, APIP, APLP1, APOBEC2, APOC2, APOO, APRT, ARF4, ARF5, ARFGAP1, ARFIP1, ARHGAP30, ARHGAP4, ARHGEF17, ARHGEF3, ARID3A, ARID5A, ARIH1, ARL11, ARL14EP, ARL3, ARL6IP1, ARL6IP5,
ARL8A, ARMC2, ARNT, ARPC1B, ARRB2, ARSG, ASB10, ASCL2, ASF1A, ASPSCR1, ASXL1, ATAD3A, ATAD3B, ATAD3C, ATF2, ATG16L2, ATG3, ATL3, ATP11B, ATP2A3, ATP5ME, ATP5PB, ATP6V0E1, ATP6V1G1, ATP8B2,
ATP8B3, ATPSCKMT, ATXN2L, ATXN3, ATXN7L2, AUH, AURKAIP1, AVPI1, B3GALNT2, B3GNT7, B4GALT1, B4GALT3, BABAM1, BAD, BAHCC1, BATF2, BATF3, BAX, BAZ1A, BAZ2A, BAZ2B, BBIP1, BCAP31, BCAT2, BCL2L1,
BCL3, BCL7B, BCR, BGLAP, BHLHE40, BIN2, BLNK, BLOC1S6, BMP8A, BMP8B, BNIP2, BOLA1, BOP1, BORCS6, BORCS8-MEF2B, BPGM, BPHL, BRI3BP, BRINP2, BRINP3, BRMS1L, BROX, BRPF3, BRWD1, BSPRY,
BST2, BTF3L4, BTG2, BTN2A1, BTN2A2, BTN2A3P, BUB3, C1GALT1, C2CD4A, C5AR1, CACFD1, CACNG8, CACYBP, CALCOCO2, CALR, CAMTA2, CAND1, CAND2, CAP1, CAPN1, CAPN10, CAPRIN1, CARD19, CARHSP1, CARM1,
CARS1, CASP6, CASP7, CASP8, CBFA2T3, CBFB, CBLL1, CBLL2, CBLN3, CBX3, CBX4, CCDC102A, CCDC107, CCDC146, CCDC154, CCDC159, CCDC167, CCDC184, CCDC40, CCDC69, CCDC78, CCDC85C, CCDC88C, CCL18, CCL3,
CCL3L1, CCL3L3, CCL4, CCL4L1, CCL4L2, CCM2, CCND1, CCNDBP1, CCNE2, CCNG2, CCNL1, CCR10, CCSAP, CD164, CD19, CD22, CD244, CD248, CD38, CD55, CD59, CD70, CD72, CD74, CD79A,
CD79B, CD99L2, CDC20, CDC20B, CDC25C, CDC42BPB, CDC42EP2, CDC42EP3, CDC42SE2, CDC73, CDHR2, CDK10, CDK13, CDK17, CDKN1B, CDKN1C, CDKN2AIP, CDKN2D, CDON, CDS2, CDV3, CEACAM1, CEACAM5, CEACAM6, CEACAM7,
CELF1, CENPM, CEP126, CEP57L1, CEP76, CEP85, CFAP119, CFAP126, CFAP276, CFDP1, CFLAR, CGAS, CHAC2, CHAF1A, CHCHD10, CHCHD3, CHIT1, CHPT1, CHRAC1, CIB1, CIBAR2, CIP2A, CLASP2, CLCN4, CLIC4,
CLN3, CLNS1A, CLPX, CLTC, CMTM5, CMTM7, CMTM8, CMTR2, CNKSR2, CNN3, CNNM2, CNOT1, CNP, CNPY4, CNST, COA6, COA7, COCH, COL20A1, COL9A2, COLGALT1, COMMD5, COMMD8, COP1, COPG2,
COPS7B, COQ10A, COQ9, CORO1C, CORO2B, COX14, COXFA4, COXFA4L2, CPLANE1, CPLANE2, CPNE2, CPXM1, CRACR2B, CRAT, CREB1, CREB3, CREB3L2, CREM, CRIP1, CRIP2, CRIP3, CRY1, CRY2, CRYGN, CS,
CSH1, CSH2, CSHL1, CSK, CSNK1G2, CTBP2, CTBS, CTDNEP1, CTDSP2, CTNNA1, CTSZ, CUL1, CUX1, CWC25, CXCR4, CYB561D1, CYB5D2, CYBA, CYBC1, CYP2W1, CYREN, CYTH1, D2HGDH, DAG1, DAP,
DAZAP1, DCAF11, DCAF17, DCAF4, DCAF4L1, DCAF4L2, DCAF6, DCAKD, DDB2, DDIT3, DDIT4, DDT, DDTL, DDX20, DDX31, DDX55, DEF8, DEGS1, DENND11, DENND3, DENND4A, DENND4B, DENND6A, DEPTOR, DERL3,
DESI2, DEXI, DGKH, DHFR, DHFR2, DHX35, DIAPH2, DIPK1A, DIPK2A, DIS3L, DIS3L2, DISC1, DLL1, DLL3, DLL4, DLST, DLX2, DNA2, DNAJB2, DNAJC17, DNAJC27, DOCK9, DOK3, DPM2, DPYSL5,
DRC8, DSTYK, DTNBP1, DTWD1, DTX1, DTX2, DUS1L, DUSP1, DUSP10, DUSP12, DUSP18, DUSP22, DUSP5, DVL3, DYNC2I1, DYNC2LI1, DYNLT1, DYRK1B, E2F1, E2F2, EBAG9, ECI2, EDEM3, EEF1A1, EEF1A1P5,
EEF1AKMT2, EEF2K, EEF2KMT, EEPD1, EFCAB6, EFNA3, EGR1, EHBP1L1, EHD1, EIF1AD, EIF2B1, EIF2S2, EIF3B, EIF3D, EIF3G, EIF4G2, ELAPOR2, ELL, ELP5, EMB, EML3, ENAH, ENPP7, ENTPD6, ENTREP3,
EPB41L2, EPB41L5, EPHB2, EPOP, ERGIC1, ERLIN1, ERMAP, ESAM, ESR2, ESYT2, ETFA, ETV5, EXO1, EXOC5, EXOC6B, EXOSC4, EXOSC5, F8, FAIM, FAM117B, FAM135A, FAM163B, FAM185A, FAM204A, FAM20B,
FAM227B, FAM234B, FAM76A, FAM86B1, FAM86B2, FAM91A1, FANCE, FANCG, FASTKD1, FBRS, FBXL17, FBXL4, FBXL6, FBXL8, FBXO22, FBXO3, FBXO31, FBXO46, FCER2, FCGR2A, FCGR2B, FCGR2C, FCMR, FCRLA, FDX1,
FERMT3, FGD2, FGGY, FHIT, FHL1, FHOD1, FKBP7, FLCN, FLOT2, FLT3LG, FMC1, FMC1-LUC7L2, FMNL1, FNDC11, FNDC3A, FNDC5, FNTA, FOXE1, FOXH1, FOXK2, FOXP1, FTH1, FUS, FUT7, FXYD2,
FYCO1, FYN, FZD1, G6PD, GAB1, GAB3, GABARAPL2, GADD45A, GADD45B, GALK1, GALNT1, GALNT10, GALNT14, GALNT7, GALT, GATAD2B, GATD3, GBA1, GBA2, GBE1, GCC2, GCSAM, GDF11, GEN1, GFPT1,
GFUS, GGA1, GGT5, GGTA1, GH1, GH2, GIGYF1, GIMAP8, GINM1, GJA5, GLRX, GLTPD2, GLUL, GMIP, GMPR2, GNAI3, GNAZ, GNB1, GNB2, GNG13, GNG7, GNGT2, GOLGA1, GOLM2, GOT2,
GPAM, GPATCH8, GPBP1L1, GPER1, GPM6A, GPR146, GPR155, GPR63, GPSM1, GPT2, GRAP, GRAP2, GRAPL, GRHPR, GRWD1, GSAP, GSK3B, GSTM2, GTF2F1, GTF2I, GTF2IRD2, GTF2IRD2B, GTF3C2, GTSE1, GYG1,
H2AC20, H2AC21, H3-3A, H3-5, H6PD, HACD3, HAPSTR1, HASPIN, HBEGF, HBP1, HCFC1, HCFC2, HCST, HDAC1, HDDC3, HDGF, HECTD4, HEMK1, HERPUD1, HES1, HEXIM1, HIP1, HIVEP2, HMCES, HMGB2,
HMGN3, HMOX2, HNRNPA2B1, HNRNPH1, HNRNPL, HPD, HPS1, HPS6, HSD17B12, HSF1, HSPA9, HSPH1, HUS1, HUWE1, HYAL4, IBA57, ICMT, IDE, IDH2, IFITM1, IFITM3, IFNAR2, IFNLR1, IFT20, IFT57,
IFT81, IGF2BP1, IGFN1, IGLL1, IGLL5, IKBIP, IL17C, IL21R, IL6ST, IMMT, ING1, INO80E, INPP5D, INPPL1, INSC, INSR, INTS1, INTS14, INTS3, INTS6, INTS6L, INTS7, IPMK, IQCE, IQGAP2,
IQSEC1, IRAG2, IRF1, IRF2BPL, ITFG2, ITGA4, ITGB2, ITM2B, ITPK1, ITPR2, ITPRID2, IVNS1ABP, JADE2, JAM2, JSRP1, JUNB, JUND, KANK1, KANSL1L, KATNBL1, KAZALD1, KCNJ12, KCNJ18, KCNMB3, KCNMB4,
KCTD13, KCTD17, KDM6B, KIAA0319, KIAA1191, KIF13A, KIF21A, KIFAP3, KLF12, KLF13, KLHDC10, KLHDC2, KLHL18, KLHL24, KLHL30, KLHL9, KNL1, KPNA1, KRI1, KRTAP10-1, KRTAP10-10, KRTAP10-11, KRTAP10-12, KRTAP10-2, KRTAP10-3,
KRTAP10-4, KRTAP10-5, KRTAP10-6, KRTAP10-8, KRTAP10-9, KTI12, L2HGDH, LAGE3, LAMA5, LAMC1, LAMTOR2, LAPTM5, LBR, LCK, LCN12, LCN15, LCN6, LCN8, LCORL, LDB1, LDB3, LDLR, LEFTY1, LENG9, LETMD1,
LFNG, LGALS3BP, LGR6, LIG3, LIME1, LIMK2, LIN9, LIX1L, LMBR1, LMNB1, LNPEP, LONRF3, LPCAT3, LPGAT1, LRCH3, LRCH4, LRPAP1, LRRC14B, LRRC26, LRRC31, LRRC32, LRRC34, LRRC37A, LRRC37A2, LRRC37A3,
LRRC37B, LRRC42, LRRC56, LRRC73, LRRC74B, LRRC8B, LRRFIP2, LRRK2, LRWD1, LSP1, LTK, LY86, LYL1, LYSMD1, LYSMD3, LZTS2, LZTS3, MAD2L1BP, MAD2L2, MADCAM1, MAFA, MAMSTR, MAN1A1, MAP1B, MAP1LC3B,
MAP1LC3B2, MAP2K3, MAP3K21, MAP3K3, MAP3K4, MAP3K5, MAP4K1, MAP4K2, MAP9, MAPK10, MAPK12, MAPK1IP1L, MAPK8, MAPK9, MAPKBP1, MARCKS, MARCKSL1, MARVELD1, MAX, MBD6, MBTPS1, MCL1, MCOLN2, MED14, MEF2B,
MEF2D, MEGF8, MEIG1, MELTF, METTL21A, METTL23, MFGE8, MFN1, MICOS13, MICU2, MIER1, MKNK2, MKRN1, MKRN4P, MLEC, MLF2, MLLT1, MLX, MNT, MORC3, MOSPD1, MPHOSPH6, MPHOSPH9, MPP7, MPV17L2,
MPZ, MRM1, MRPL24, MRPL34, MRPL42, MRPL55, MRPS12, MS4A1, MSANTD3, MSANTD4, MSN, MTCH1, MTF1, MTFR1, MTHFD1, MTHFD1L, MTMR1, MTMR12, MTMR14, MTMR4, MTMR6, MTSS1, MTX1, MUL1, MXD1,
MXI1, MYADM, MYBL1, MYBL2, MYBPC2, MYBPH, MYH6, MYH9, MYL4, MYO15A, MYO1G, MYO3A, MYORG, MZB1, MZT1, N4BP1, N4BP3, NAA16, NAA25, NAA30, NAA35, NAAA, NAB2, NACA, NACC1,
NADK, NAGA, NAGLU, NAPA, NBEAL2, NCBP2, NCBP2AS2, NCBP2L, NCF4, NCLN, NCOA2, NCOA3, NCOR2, NCSTN, NDRG4, NDUFA10, NDUFA5, NDUFAF3, NDUFAF4, NDUFB2, NDUFC1, NDUFV1, NECAP1, NEIL1, NEIL2,
NEK7, NEK8, NEMP2, NEURL1B, NEURL2, NEURL4, NFATC3, NFATC4, NFKB2, NFYA, NHLRC2, NHLRC4, NIBAN3, NIN, NKD2, NKX2-3, NLRC3, NLRC5, NMD3, NME4, NOCT, NOTCH1, NPTX1, NQO1, NR2C2,
NR2F6, NRP2, NRROS, NSD1, NSD3, NT5DC3, NTMT1, NTN3, NTPCR, NUCKS1, NUDT17, NUDT19, NUDT4, NUDT7, NUMB, NUMBL, NUP62, NUP88, NUTF2, OAZ1, ODAD1, ODF2, OGDH, OGFRL1, OGG1,
OIP5, OPN3, OPRK1, OR2L13, OSBPL3, OSCP1, P2RX4, P2RX6, P4HB, PABPN1L, PACC1, PACS1, PACSIN2, PACSIN3, PADI1, PADI2, PAG1, PAGR1, PAK2, PALB2, PAN2, PANK2, PAPOLA, PAPOLB, PAPOLG,
PAQR4, PARN, PARP1, PARP16, PARP8, PATZ1, PAX5, PCARE, PCGF1, PCGF2, PCGF3, PCK2, PCMT1, PCNX4, PCSK4, PCSK7, PDCD1, PDE4A, PDE9A, PDIA4, PDXDC1, PDXDC2P, PDXP, PEA15, PELI3,
PERM1, PEX10, PEX2, PFAS, PFKL, PFKM, PGAP6, PGLS, PGPEP1, PHACTR4, PHB2, PHF23, PHF3, PHLPP1, PHYH, PHYHD1, PI4KB, PIAS3, PIBF1, PICALM, PIGF, PIGO, PIGS, PIGV, PIGZ,
PIH1D1, PIK3AP1, PIK3C2A, PIK3R2, PIK3R3, PIK3R5, PILRB, PIM3, PIP5KL1, PITPNB, PKN2, PLA2G1B, PLA2G6, PLD4, PLEC, PLEKHA1, PLEKHA2, PLEKHA3, PLEKHA8, PLEKHA8P1, PLEKHG2, PLEKHH3, PLEKHM2, PLGRKT, PLPBP,
PLS1, PLSCR3, PLXNA2, PLXNA3, PLXNB2, PMEPA1, PMS2, PMVK, PNKD, PNPLA6, PNPT1, PNRC1, POC1A, POC5, POFUT1, POFUT3, POGK, POGZ, POLD4, POLDIP3, POLL, POLR1G, POLR2J, POLR2J2, POLR2J3,
POLR3E, POMP, POMT1, PON2, POP7, POPDC1, POU2AF1, POU2F1, POU2F2, PPEF2, PPFIBP2, PPIG, PPIL1, PPIL2, PPM1B, PPM1G, PPP1R15B, PPP1R21, PPP1R35, PPP1R3D, PPP1R9B, PPP2CA, PPP3CB, PPP4R2, PPP6C,
PPTC7, PRC1, PRCD, PRCP, PRDM10, PRDM15, PRDM7, PRDM9, PREX1, PRKAG1, PRKAG2, PRKAG3, PRKCD, PRKCG, PRKCSH, PRKD2, PRKRIP1, PRKX, PRKY, PRMT1, PROCA1, PRPF38B, PRPF39, PRPF6, PRPSAP2,
PRR14, PRRT2, PSG1, PSG3, PSG4, PSG6, PSG7, PSG8, PSG9, PSMA4, PSMB3, PSMD4, PSRC1, PTGES3L, PTGES3L-AARSD1, PTP4A2, PTPN2, PTPRCAP, PTPRF, PTRH2, PUM1, PUSL1, PWWP2A, PWWP2B, PXMP4,
PYGO2, QPCTL, QPRT, QTMAN, QTRT1, R3HCC1, R3HDM1, RAB10, RAB1B, RAB1C, RAB26, RAB29, RAB36, RAB3A, RAB5IF, RABEP2, RABGAP1L, RABIF, RABL3, RAC2, RACK1, RAD9A, RALA, RAN, RAP2B,
RAPGEF1, RASAL2, RASGEF1B, RASGRP1, RASGRP2, RASSF1, RASSF2, RAVER1, RB1, RBCK1, RBFA, RBL1, RBM38, RBM39, RBM4, RCOR1, RCSD1, RELCH, RELL1, REXO1, RFC2, RFTN1, RFX5, RGS16, RGS19,
RHOC, RHOG, RHOQ, RIC1, RIMS3, RIN1, RINT1, RNASEH2A, RNF114, RNF13, RNF144B, RNF212, RNF34, RNF41, RNF44, RNPEP, RO60, RPL13A, RPL27, RPL27A, RPL32, RPL7, RPL7L1, RPRD2, RPS11,
RPS13, RPS3, RPS6KB1, RPUSD4, RREB1, RRM2, RRM2B, RRP1, RRP7A, RRP7BP, RSL24D1, RTBDN, RTCA, RTF2, RTKN, RTN3, RTN4, RUMY1, RUMY2, RUMY3, RUMY4, RXFP4, S100A11, S100A13, S1PR4,
SAP30BP, SAPCD2, SASH3, SAXO6, SAYSD1, SBF1, SCAMP2, SCD, SCMH1, SDCBP2, SDCCAG8, SDE2, SDHC, SEC11C, SEC14L2, SEC61B, SECISBP2L, SELENOI, SELPLG, SEMA4A, SEMA4B, SEPHS1, SERF2, SERGEF, SERHL,
SERHL2, SERPINI1, SERTAD3, SESN2, SETD1B, SETDB1, SF1, SF3A1, SF3A2, SF3B2, SF3B4, SFT2D2, SGMS1, SGSH, SH2B2, SH2D4B, SH3GLB1, SH3TC1, SHANK1, SHB, SHC1, SHKBP1, SHMT2, SHOC2, SHPRH,
SIDT1, SIDT2, SIPA1, SIRAL2, SIT1, SKA3, SKIL, SLAIN1, SLC16A11, SLC16A6, SLC17A7, SLC17A9, SLC22A4, SLC23A1, SLC25A1, SLC25A19, SLC25A23, SLC25A42, SLC25A44, SLC26A6, SLC29A1, SLC30A5, SLC35D1, SLC35F2, SLC35F5,
SLC38A1, SLC39A6, SLC39A8, SLC44A2, SLC49A4, SLC4A1AP, SLC71A1, SLC9A6, SLFN5, SMAD6, SMAD7, SMARCC1, SMARCD1, SMARCD2, SMIM11, SMIM45, SMIM7, SMN1, SMN2, SMPD3, SMYD5, SNAI3, SNIP1, SNN, SNRNP35,
SNRPC, SNRPD3, SNU13, SNUPN, SNX17, SNX22, SNX3, SNX6, SOCS1, SOD2, SOS2, SOX18, SPACA4, SPACDR, SPAG4, SPAG9, SPATA2L, SPATA4, SPATA7, SPG21, SPI1, SPIB, SPIN4, SPN, SPR,
SPRED2, SPRTN, SPRY2, SPSB2, SPX, SRBD1, SRGAP1, SRP9, SS18, SSBP2, SSBP4, SSH2, SSR4, ST3GAL3, ST6GALNAC4, STAM, STARD9, STAU2, STEAP3, STIM2, STK35, STK39, STPG2, STRN, STX1A,
STX7, SUCLG1, SUCO, SULT1A1, SULT1A2, SULT1A3, SULT1A4, SUN1, SUPT20H, SUSD2, SUSD3, SUSD4, SUSD6, SWSAP1, SYAP1, SYCE2, SYDE2, SYK, SYNGR4, SYNRG, SYPL1, SYT3, SYT5, SYVN1, SZRD1,
TAB1, TAF13, TAF4B, TATDN2, TATDN3, TBC1D10C, TBC1D13, TBC1D22A, TBC1D23, TBC1D9, TBPL1, TBX6, TBXA2R, TCEA2, TCEANC2, TCF3, TCF7, TCFL5, TCHP, TCIRG1, TCP11L2, TDG, TEDC1, TEKTIP1, TENT5B,
TENT5C, TESK1, TET3, TEX19, TFF3, TFR2, TFRC, TGFB1I1, THAP1, THAP3, THEM4, THEM6, THOC5, THOC6, THSD7A, TIFAB, TIMM10, TIMM13, TIMM44, TIPARP, TIPRL, TK1, TLCD1, TLE6, TLR9,
TM2D3, TM9SF1, TMBIM4, TMCO1, TMED10, TMEM116, TMEM129, TMEM130, TMEM131L, TMEM161A, TMEM165, TMEM167B, TMEM18, TMEM184A, TMEM242, TMEM243, TMEM267, TMEM273, TMEM35B, TMEM37, TMEM38A, TMEM42, TMEM50A, TMEM54, TMEM88,
TMPRSS3, TNFAIP3, TNFRSF13B, TNFRSF14, TNFRSF18, TNFRSF1B, TNFSF9, TNRC18, TOB2, TOM1, TOMM20, TOR1B, TOR3A, TOR4A, TP53BP2, TPD52L2, TPMT, TPP1, TPRN, TRAF4, TRAFD1, TRAIP, TRAPPC2, TRAPPC4, TRIB1,
TRIB3, TRIM33, TRIM38, TRIM72, TRIM8, TRIO, TRIP10, TRIP6, TRMT61A, TRPT1, TSC1, TSC22D1, TSC22D2, TSEN34, TSPAN12, TSPAN3, TTBK2, TTC16, TTC17, TTC7A, TTC8, TTC9C, TTYH3, TUBA1A, TUBA4A,
TUBB2B, TUBB4A, TUT4, TXNDC11, TXNDC16, TXNIP, TYROBP, U2AF2, UBA1, UBALD1, UBAP2, UBAP2L, UBC, UBE2A, UBE2Q1, UBE2Q2, UBE2R2, UBE2V2, UBE2W, UBIAD1, UBN1, UBR4, UBR5, UBXN1, UCKL1,
UCP2, UGP2, ULK3, UMODL1, UNC13D, UNC45A, UNC50, UPF3A, UPF3B, UPP1, UQCC2, UQCC4, UQCRC2, USB1, USF1, USP16, USP3, USP31, USP53, USP9X, UXS1, VAPA, VASN, VASP, VAV1,
VDAC3, VEGFB, VIM, VMA12, VPREB3, VPS26C, VPS28, VPS37C, VPS45, VPS4B, VTN, VWA1, WAPL, WASF1, WASHC4, WBP4, WDFY2, WDFY4, WDR13, WDR17, WDR18, WDR3, WDR37, WDR48, WDR76,
WDR77, WDR81, WDR82, WDR90, WEE1, WNT3A, WWOX, XPR1, XXYLT1, YAE1, YARS1, YBX3, YDJC, YEATS2, YKT6, YTHDF2, YWHAE, YWHAG, YWHAZ, ZBED4, ZBTB18, ZBTB2, ZBTB21, ZBTB26, ZBTB37,
ZBTB4, ZBTB48, ZBTB7B, ZC3H12D, ZC3H15, ZC3H4, ZC3HAV1, ZCWPW1, ZDHHC4, ZEB1, ZFAND3, ZFP3, ZFP62, ZFTA, ZHX1, ZHX2, ZMAT3, ZMIZ1, ZMYM5, ZMYND12, ZMYND8, ZNF12, ZNF143, ZNF202, ZNF267,
ZNF274, ZNF296, ZNF317, ZNF335, ZNF341, ZNF383, ZNF428, ZNF438, ZNF449, ZNF473, ZNF48, ZNF496, ZNF512, ZNF518A, ZNF583, ZNF593, ZNF605, ZNF639, ZNF646, ZNF652, ZNF670, ZNF7, ZNF764, ZNF768, ZNF771,
ZNF775, ZNF880, ZNG1A, ZNG1B, ZNG1C, ZNG1E, ZNG1F, ZNRD2, ZSCAN21, ZSWIM6, ZSWIM8, ZYG11A

Gene set: PMC9753996-jci-132-160767-s182.xlsx-EBF1 associated-A1BG EBF1
Study: PMC9753996
